Organism: Mus musculus
Source: Enrichr library miRTarBase 2017
Set type: experimentally supported targets of a microRNA
Resource: http://mirtarbase.mbc.nctu.edu.tw/

Genes (27):
- Arhgef39 (Rho guanine nucleotide exchange factor 39)
- Efr3b (EFR3 homolog B)
- Timm17b (translocase of inner mitochondrial membrane 17b)
- Dync1li2 (dynein, cytoplasmic 1 light intermediate chain 2)
- Ppp1r16b (protein phosphatase 1, regulatory subunit 16B)
- Sec23ip (Sec23 interacting protein)
- Slc7a2 (solute carrier family 7 (cationic amino acid transporter, y+ system), member 2)
- SLX1A
- Clns1a (chloride channel, nucleotide-sensitive, 1A)
- Madd (MAP-kinase activating death domain)
- Pacc1 (proton activated chloride channel 1)
- Slc35d2 (solute carrier family 35, member D2)
- Ggps1 (geranylgeranyl diphosphate synthase 1)
- Xpo7 (exportin 7)
- Rnf150 (ring finger protein 150)
- Svopl (SV2 related protein homolog (rat)-like)
- Chrna1 (cholinergic receptor nicotinic alpha 1 subunit)
- Hcls1 (hematopoietic cell specific Lyn substrate 1)
- ZNF3
- Tmppe (transmembrane protein with metallophosphoesterase domain)
- Cspg4 (chondroitin sulfate proteoglycan 4)
- Slc4a7 (solute carrier family 4, sodium bicarbonate cotransporter, member 7)
- Marchf5 (membrane associated ring-CH-type finger 5)
- Nanog (Nanog homeobox)
- Rmnd5a (required for meiotic nuclear division 5 homolog A)
- Ccdc78 (coiled-coil domain containing 78)
- Ikbkg (inhibitor of kappaB kinase gamma)

Gene list: mmu-miR-5133
